Organism: Xenopus tropicalis
Source: Gene Ontology annotations
Aspect: biological process
Evidence codes: ISS sequence or structural similarity

Genes annotated directly (1):
- tcf21 (transcription factor 21): acts upstream of or within, ISS

Further genes annotated to more specific terms (10):
ar, fshb, lhb, srd5a1, srd5a2, fshr, amh, nr0b1, lhcgr, cyp19a1

GO term: reproductive structure development
The reproductive developmental process whose specific outcome is the progression of somatic structures that will be used in the process of creating new individuals from one or more parents, from their formation to the mature structures.
Identifier: GO:0048608
Parent terms: is a developmental process involved in reproduction; is a anatomical structure development; part of reproductive system development
Child terms with annotated genes: gonad development (11)
